isolated microphthalmia 8
Rattus norvegicus, Alliance of Genome Resources disease annotations

An isolated microphthalmia characterized by bilateral severe microphthalmia autosomal recessive inheritance of that has material basis in homozygous mutation in the ALDH1A3 gene on chromosome 15q26.

Identifier: DOID:0060841
Synonyms: ALDH1A3-related condition; MCOP8
Parent terms: is a autosomal recessive disease; is a isolated microphthalmia
Evidence codes: IEA electronic annotation

Associated genes (1):
- Aldh1a3 (aldehyde dehydrogenase 1 family, member A3): implicated via orthology, IEA based on ALDH1A3 (Hsa)
